GO term: specification of axis polarity
Species: Canis lupus familiaris
Database: Gene Ontology annotations
Description: The pattern specification process in which the polarity of a body or organ axis is established and maintained.
Identifier: GO:0065001
Parent terms: is a pattern specification process; part of axis specification
Aspect: biological process
Evidence codes: IEA electronic annotation

Genes annotated directly (1):
- BCOR (BCL6 corepressor): involved in, IEA
